Organism: Danio rerio
Source: Alliance of Genome Resources disease annotations
Evidence codes: IEA electronic annotation

Associated genes (2):
- smarcb1a (SWI/SNF related BAF chromatin remodeling complex subunit B1a): implicated via orthology, IEA based on SMARCB1 (Hsa)
- smarcb1b (SWI/SNF related BAF chromatin remodeling complex subunit B1b): implicated via orthology, IEA based on SMARCB1 (Hsa)

Disease: schwannomatosis 1
A schwannomatosis that has material basis in germline heterozygous mutation in the SMARCB1 gene on chromosome 22q11.23.
Identifier: DOID:0070480
Synonyms: SMARCB1-related schwannomatosis; SWN1; SWNTS1
Parent terms: is a schwannomatosis
